Organism: Mus musculus
Source: Enrichr library ChEA 2022
Set type: target genes near binding peaks of a transcription factor in ChIP experiments
Resource: https://maayanlab.cloud/chea3/

Genes (1483):
A1cf, Aaas, Aamp, Aasdhppt, Abcc9, Abcf1, Abhd1, Abhd13, Abhd15, Abhd6, Abo, Abra, Acap1, Accs, Ache, Ackr5, Acly, Acot7, Acsm4, Actr1b, Actr2, Acy3, Adam28, Adamts4, Adat1,
Adck2, Adcy5, Adcy8, Adh4, Adipor1, Adrb3, Adsl, Aebp2, Aff1, Aftph, Agk, Agpat5, Agr3, Ahnak, Ak5, Akap6, Akt2, Aldh18a1, Aldh3a2, Aldh5a1, Alg10, Alg12, Alk, Alkbh8, Aloxe3,
Alpk2, Als2cl, Ammecr1, Ampd2, Amz2, Anapc1, Angpt2, Angptl4, Ankrd10, Ankrd11, Ankrd12, Ankrd23, Ankrd37, Ankrd42, Ankrd46, Ankrd48, Ankrd52, Ankrd55, Anks3, Anks4b, Ano6, Ap1b1, Ap1m2, Ap1s1, Ap2b1,
Aptx, Aqp8, Arf3, Arglu1, Arhgap12, Arhgap5, Arhgap9, Arhgdia, Arhgdib, Arhgef15, Arhgef16, Arid1a, Arid3a, Arl2, Arl4a, Armcx2, Arnt, Arrdc1, Dok1, Asah2, Asap1, Asb15, Asb5, Ascc2, Asgr1,
Ash1l, Asph, Aspn, Asrgl1, Asxl1, Atcay, Atf1, Atf4, Atf6b, Atf7, Atf7ip2, Atg5, Atn1, Atp11a, Atp6v1f, Atrip, Auh, Azi2, B3gnt2, B4galt7, Banp, Bbs1, Bcl11b, Bdh1, Begain,
Bend4, Bhlhe23, Bik, Birc2, Birc3, Birc7, Bod1, Bphl, Brca1, Btn1a1, Btrc, Bzw1, C1galt1, C1qbp, C1ql4, C1rl, C2cd2l, Cacna1s, Cacnb3, Cacng2, Cadm1, Calcoco1, Camk1, Camk2b, Camk2d,
Camk2n1, Camkk2, Capn12, Capn7, Caprin1, Capza3, Carm1, Casc3, Cat, Catsper4, Cbfa2t2, Cbx5, Cbx8, Ccdc157, Ccdc66, Ccdc68, Ccdc69, Ccdc87, Ccdc88a, Ccdc90b, Ccin, Cckar, Ccl11, Ccl2, Ccl5,
Ccm2, Ccnc, Ccndbp1, Ccne2, Ccng1, Ccny, Ccr3, Ccr8, Cd244a, Cd248, Cd300lg, Cd68, Cd80, Cd83, Cdc23, Cdc34, Cdc37, Cdc45, Cdc7, Cdca5, Cdh7, Cdk16, Cdk17, Cdk2ap2, Cdk9,
Ceacam18, Celsr1, Cenpf, Cep57, Cep68, Cep78, Cfl1, Chat, Chd3, Chd7, Chka, Chmp4b, Chrm4, Chrne, Chrng, Chst14, Cideb, Cidec, Cimap1d, Cinp, Cirbp, Cisd3, Cited4, Ciz1, Ckap5,
Ckb, CLCA4, Clcf1, Cldn11, Clec12a, Clic6, Clk1, Clpb, Clpx, Clrn3, Clstn1, Clstn2, Cltc, Cndp1, Cnih4, Cnot6l, Cnot8, Cnr2, Col12a1, Col9a1, Commd1, Commd10, Commd3, Commd5, Commd8,
Cops3, Copz2, Coq6, Coro2a, Coro2b, Cort, Cox5a, Cox6b2, Cpa4, Cplx4, Cpox, Cpsf1, Cpt1a, Cpt1b, Crb1, Crcp, Creb3l2, Creb3l4, Crebbp, Creg1, Crem, Crtap, Crtc2, Cry1, Cry2,
Cryba4, Csnk1g2, Cstf3, Ctbs, Ctdsp1, Cthrc1, Ctnnal1, Ctrc, Ctsa, Ctsk, Cul4a, Cuta, Cwc15, Cyc1, Cygb, Cyp11a1, Cyp1a1, Cyp1b1, Cysltr2, Cyth3, Daam2, Dact3, Dag1, Dapl1, Dazap1,
Dazap2, Dbf4, Dbnl, Dcaf7, Dcaf8, Dctn3, Ddn, Ddx20, Ddx21, Ddx46, Dennd2a, Dennd3, Dennd4a, Derl1, Dexi, Dgat1, Dgki, Dhodh, Dhrs11, Dhrs13, Dhrs2, Dhx35, Dhx36, Diras2, Disp2,
Dlat, Dlg2, Dlg3, Dlgap1, Dlgap3, Dlx3, Crp, Dnajb12, Dnajc15, Dnajc28, Dnajc5, Dnajc5b, Dnajc6, Dnase1l2, Dnm2, Dnmt3a, Dntt, Dnttip1, Dock3, Dok7, Dpagt1, Gpt, Dpep3, Dpf2, Dppa2, Dpy19l4,
Dpys, Dr1, Dscam, Dse, Dstn, Dtnbp1, Dusp1, Dusp18, Dusp21, Dusp28, Dusp6, Dvl2, Dync2h1, Dynll1, Dynll2, Dynlrb2, Dyrk2, Eaf1, Ebag9, Ece2, Eeig1, Efcab5, Efemp2, Eftud2, Egln3,
Ehbp1l1, Ehd1, Ehf, Eif1ad, Eif3b, Eif3d, Eif3e, Eif3f, Eif3g, Eif3i, Eif4a1, Eif4e, Eif4enif1, Elavl1, Elfn2, Elmod3, Elof1, Elovl3, Emg1, Emid1, Enah, Eno3, Enpp4, Entpd8, Epas1,
Epc1, Epha2, Ephx1, Epn2, Eps15l1, Ergic1, Ern1, Esco1, Espl1, Esrrb, Etaa1, Etv5, Evi5, Exd2, Exo1, Extl1, Eya4, F2rl3, Fahd1, Faim2, Fam107a, Fam110c, Fam111a, Fam120b, Fam131b,
Fam135b, Fam167a, Fam167b, Fam169a, Fam24a, Fam3c, Fam53a, Fam53b, Fancf, Fancm, Farp2, Fas, Fbl, Fbll1, Fbp1, Fbxl16, Fbxl18, Fbxl19, Fbxl3, Fbxo27, Fbxo32, Fbxo39, Fbxo4, Fbxo5, Fbxw11,
Fcer1g, Fgd2, Fgd5, Fgf10, Fgf16, Fignl1, Fkbp11, Fkrp, Flcn, Fnbp1l, Fndc7, Fndc8, Fnip2, Fos, Fosl1, Foxd3, Foxj1, Foxp2, Foxr1, Foxred1, Foxred2, Fras1, Fscn3, Fst, Fuca1,
Fzd5, G3bp2, Gaa, Gabra4, Gabrg2, Gadd45b, Gadd45g, Gal, Galnt6, Gamt, Gas2l1, Gata3, Gbp2, Gbx1, Gcc1, Gcc2, Gcsh, Gdf1, Gdf11, Gdf15, Gdi1, Gdi2, Gfra4, Gga1, Ggnbp2,
Ghdc, Gimap6, Gimap8, Gins2, Git1, Gja8, Gjb1, Glis2, Glmn, Glo1, Glyctk, Gmcl1, Gmeb1, Gmfg, Gna11, Gna14, Gnaz, Gnb1, Gnb1l, Gnb2, Gng3, Gnptg, Golga3, Golga7, Golm1,
Gp5, Gpatch4, Gpbar1, Gpc6, Gpd1, Gphb5, Gpm6b, Gpn2, Gpr17, Gpr85, Gprc5b, Gprc6a, Gpx5, Grap, Grhl3, Grik3, Grin3b, Grk6, Grwd1, Gsdma, Gsk3a, Gss, Gstk1, Gtf2i, Gtf2ird1,
Gtf3c5, Gtpbp4, Gtse1, Gxylt1, Gzma, Gzmm, Habp4, Hacl2, Hadhb, Hdac10, Hdac7, Hdhd3, Helq, Hif1an, Higd1b, Hinfp, Hint2, Hip1, Hivep2, Hivep3, Hmcn1, Hmgn2, Hmx3, Hnf1a, Hnrnpab,
Cpd, Homer2, Hook2, Hormad2, Hoxb9, Hoxc8, Hoxd12, Hoxd3, Hpdl, Hrk, Hs3st2, Hsp90aa1, Hsp90ab1, Hspa12b, Hspd1, Htr2b, Htr4, Hus1, Hvcn1, Ibtk, Idi1, Iffo1, Ifit2, Ifnar1, Ifnar2, Ifnk,
Ifrd1, Ifrd2, Ift57, Igfbp6, Ighmbp2, Igsf21, Ikbke, Ikzf2, Il10, Il15ra, Il17re, Il1a, Il20rb, Il2ra, Il3, Il5ra, Ilf2, Impdh1, Ina, Ing1, Ing3, Inpp4a, Inpp4b, Rif1, Ipo11,
Ipo9, Iqcf1, Irs2, Irx4, Islr, Itch, Itga2, Itga4, Itgb4, Itih2, Itk, Itm2c, Itpkb, Ivns1abp, Jak2, Jak3, Jarid2, Jup, Kank3, Kank4, Kat2a, Kbtbd12, Kcnab3, Kcnf1, Kcng3,
Kcnj16, Kcnk4, Kcnv1, Kctd10, Kctd11, Kctd16, Kctd20, Kctd7, Kdelr2, Kdm1a, Kdm6b, Kel, Khdrbs3, Khsrp, Kif20b, Kif22, Kif3c, Kif5a, Kif5b, Kir3dl1, Klf12, Klhdc1, Klhdc8b, Klhl25, Klhl26,
Klhl35, Kpna2, Kpnb1, Krcc1, Kremen1, Krt35, Krt4, Krt8, Krt81, Lamp1, Laptm4a, Larp4b, Lce1f, Lce3b, Ldlr, Ldlrad2, Lemd1, Lfng, Lgals1, Lgals4, Lhx5, Lif, Litaf, Lmln, Lonp1,
Lrfn1, Lrg1, Lrp12, Lrp3, Lrrc42, Lrrc58, Lrrcc1, Lrrn4cl, Lrrtm3, Lrtm1, Lsm12, Lsm14b, Lsm2, Lsm6, Ltc4s, Lyg2, Lysmd1, Lztfl1, Manba, Map3k12, Map3k15, Map3k6, Map4k1, Map4k2, Gckr, Map4k5,
Mapk1, Mapk12, Mapk7, Mapk8ip3, Mapkapk3, Ebf3, Mast4, Mbd6, Mc1r, Mc2r, Mcf2, Mcm2, Mcph1, Mdfic, Mdh1, Mdm2, Med18, Med21, Med23, Med24, Med30, Med31, Med4, Men1, Mest,
Mfap4, Mgat4c, Mink1, Mis12, Mlec, Mmp25, Mmp7, Mnt, Mobp, Mogs, Mon1b, Morc1, Morf4l1, Mpg, Mppe1, Mrm1, Mro, Mrpl11, Mrpl13, Mrpl19, Mrpl54, Mrps12, Mrps18a, Mrps28, Mrps9,
Ms4a5, Mst1r, Mta3, Mtf2, Mthfd1l, Mthfr, Mtif2, Mtmr11, Mtmr2, Mtmr4, Mtrf1l, Mtx2, Mul1, Mus81, Mvd, Mxi1, Mybbp1a, Myd88, Myg1, Myh9, Myl1, Myl6, Mylk3, Myo18a, Myo1c,
Myo1g, Myo1h, Myo7a, Mypn, Naaladl1, Nacad, Naga, Nat1, Nat9, Nbas, Nbn, Ncaph, Ncf4, Nckap5, Ncln, Ncr1, Ndrg1, Ndufs3, Ndufs8, Ndufv1, Nedd9, Nefh, Nell2, Neurog1, Nf2,
Nfe2l2, Nfkb1, Nfkb2, Nfkbiz, Nhej1, Nherf1, Ninj2, Nipbl, Nkd2, Nlrp12, Nlrp14, Nlrx1, Nme4, Nms, Nod1, Nol12, Myc, Nos1, Nos3, Noxa1, Nploc4, Nppa, Nprl2, Nprl3, Nr1d1,
Nr1i2, Nr1i3, Nr2c2, Nr3c1, Nr4a1, Nr4a3, Sf1, Nr5a2, Nrgn, Nrip1, Nsg2, Nsun7, Nubp2, Nudt16l1, Nufip2, Nup160, Nup210l, Nup98, Nutf2, Nxn, Nxph4, Oas2, Oc90, Ogdh, Opa1,
Opn1sw, Oprl1, Osgin2, Osm, Ostc, Ostm1, Otop2, Otop3, Otud6b, Ovca2, Oxsm, Pacs1, Pafah1b1, Pafah2, Palm, Paqr6, Patz1, Pax5, Paxip1, Pbx2, Pbx3, Pcbp2, Pcdhac1, Pcdhb5, Pcgf3,
Pcid2, Pcmtd1, Pcp4l1, Pcsk4, Pcyox1l, Pcyt2, Pde10a, Pdf, Pdgfa, Pdgfrl, Pdia4, Pdik1l, Pdlim2, Pdxp, Peg10, Per1, Pex19, Pex7, Pfdn5, Pfn1, Pgam1, Ggt1, Phf12, Phka1, Phldb2,
Phldb3, Phlpp2, Pias3, Pik3ip1, Pim3, Pir, Pitpnm1, Pkdcc, Pkn1, Pkp1, Pla2g10, Pla2g12a, Pla2g1b, Pla2g4f, Plac8, Plcb1, Plcb2, Plch2, Pld2, Plek2, Plekhf2, Plekhg5, Plekhh2, Plp2, Pls1,
Pls3, Plscr3, Pltp, Pm20d1, Pmf1, Pml, Pnlip, Pnliprp2, Pnpla6, Pnpla8, Pnpo, Podxl2, Pofut1, Pold2, Pold4, Polm, Polr1e, Polr2d, Polr3h, Pom121l2, Pon2, Ppargc1a, Ppia, Ppih, Ppil4,
Ppm1f, Ppp1r14b, Ppp1r8, Ppp2r5c, Ppp4c, Pprc1, Prdm11, Preb, Prickle1, Prkaca, Prkacb, Prkag1, Prkcq, Prkcz, Prph, Prpsap1, Prr5, Prr5l, Prss41, Prss48, Psd4, Psen1, Psmb10, Psmb3, Psmb6,
Psmc1, Ptgds, Ptger1, Ptprcap, Puf60, Pwp2, Tns1, Pycr1, Pycr2, Qprt, Qrich1, R3hdml, Rab11a, Rab18, Rab1b, Rab20, Rab26, Rab28, Rab34, Rab3gap2, Rab5a, Rab5b, Rabep1, Rabl3, Racgap1,
Rad23b, Radil, Ralgds, Rapgef3, Rarg, Rasa2, Rasa3, Rasgef1c, Raver2, Rb1cc1, Rbbp6, Rbm14, Rbm34, Rbm39, Rbm4b, Rbms2, Rcc2, Rcn2, Rcor2, Rdh13, Pan2, Reg4, Rela, Rerg, Retsat,
Rev1, Rexo1, Rfk, Rfwd3, Rfx1, Rfx8, Rgs1, Rgs13, Rgs19, Rgs8, Rhd, Rhot2, Ric8b, Rictor, Rims1, Rlim, Rnaseh1, Rnaseh2a, Rnaseh2c, Rnasel, Rnd1, Rnf11, Rnf122, Rnf125, Rnf126,
Rnf13, Rnf130, Rnf139, Rnf185, Rnf19b, Rnf39, Robo3, Rpn2, Rpp38, Rps14, Rps20, Rps21, Rps23, Rpusd2, Rrn3, Rs1, Rtn4, Rufy1, S100a5, S100a8, Cabp1, S1pr4, Saa1, Sac3d1, Sack1f,
Samd5, Samm50, Sap30l, Sart1, Sass6, Saxo6, Sbno2, Scai, Scamp1, Scarb2, Scgb3a1, Scly, Scpep1, Scyl1, Sdcbp, Sdhb, Sec14l2, Sec16b, Sec24a, Sec61g, Secisbp2l, Sema3d, Sema4f, Sema6c, Serpina5,
Serpind1, Serpinf2, Sesn2, Setd7, Wbp4, Sf3b2, Sf3b4, Sfi1, Sfn, Sfrp5, Sfxn2, Sgcb, Sgpp2, Sh2d7, Sh3bp5, Sh3bp5l, Sh3glb2, Sh3pxd2b, Sharpin, Shb, Shc3, Shc4, Shd, Shisa5, Shisa6,
Shroom2, Sigmar1, Sike1, Sin3b, Sipa1l1, Sirt4, Sirt5, Sirt7, Slc16a4, Slc1a4, Slc23a3, Slc25a32, Slc25a44, Slc25a45, Slc29a4, Slc2a8, Slc30a10, Slc34a2, Slc34a3, Slc35e4, Slc37a2, Slc38a1, Slc38a3, Slc38a7, Slc39a14,
Slc39a5, Slc41a1, Slc41a2, Slc41a3, Slc43a2, Slc44a2, Slc45a4, Slc47a2, Slc48a1, Slc4a2, Slc4a9, Slc5a7, Slc61a1, Slc6a13, Slc6a4, Slc75a1, Slc7a6, Slc7a7, Slc9d1, Slfn5, Smarcc2, Smg1, Smo, Smpd2, Smtnl2,
Smug1, Smyd2, Snai3, Snapc2, Snd1, Sned1, Snip1, Snrk, Snrnp25, Snrpd1, Snrpe, Sntb1, Snx15, Snx17, Snx29, Snx32, Snx8, Socs3, Sort1, Sox13, Sp6, Spag11b, Spag17, Spag7, Spg21,
Spint4, Spns3, Spred2, Spsb4, Sra1, Srbd1, Srebf2, Ssb, Ssna1, Ssr1, Ssr2, St3gal1, St6galnac1, St8sia1, Stard13, Stat1, Stat2, Stat4, Stau1, Stc2, Stk10, Stox1, Stox2, Stra6, Strap,
Strn4, Stxbp1, Sumf1, Sumo2, Surf6, Susd3, Syf2, Synj2bp, Sytl1, Syvn1, Szt2, Taar2, Tab1, Taf5, Tarbp2, Tardbp, Tax1bp3, Tbc1d10c, Tbc1d16, Tbc1d9, Tbl3, Tbrg4, Tbx19, Tchp, Tcta,
Tctn1, Tdrd9, Tectb, Tef, Tes, Tex12, Tex261, Tfdp1, Tfdp2, Tgfbi, Tgm3, Tgm7, Thada, Thoc3, Thoc5, Thoc6, Thra, Thrb, Timm22, Timm44, Tipin, Tjap1, Tlcd1, Tle1, Tle2,
Tle3, Tln1, Tlr4, Tlx2, Tmc8, Tmem106b, Tmem11, Tmem123, Tmem132d, Tmem141, Tmem14c, Tmem151a, Tmem176b, Tmem201, Tmem212, Tmem214, Tmem220, Tmem50b, Tmem52, Tmem65, Tmem67, Tmem71, Tmem88, Tmtc4, Tmx2,
Tnfsf13, Tnip1, Tnks2, Tnnc2, Tnni3, Tnpo3, Tnrc18, Tnxb, Tomm20, Top1, Tox, Tox2, Tpm4, Tppp, Tppp3, Trabd, Traf7, Trak1, Tram1, Trappc3, Trib1, Trim11, Trim14, Trim16, Trim17,
Trim62, Trim8, Triobp, Trnp1, Tsen2, Tsfm, Tspo, Ttc21b, Ttl, Ttll11, Ttll7, Tub, Tuba1a, Tuba1b, Tuba1c, Tubgcp3, Tug1, Txndc11, Txndc5, Txnip, Txnrd1, Tyk2, Ubb, Ubc, Ube2e3,
Ube2f, Ube2g2, Ube2l6, Ube2m, Ube2v2, Ubxn2b, Uchl3, Ufc1, Ugp2, Ugt1a5, Ugt2a2, Uhrf1, Ulk2, Ulk3, Ulk4, Unc13b, Unc13c, Unc45b, Unk, Upf3a, Uqcrc2, Usp17lc, Usp19, Usp22, Usp26,
Usp43, Usp44, Usp49, Usp5, Utp23, Uts2r, Vapa, Vapb, Vat1l, Vav2, Vcpip1, Vhl, Vipr1, Vnn1, Vopp1, Vpreb3, Vps25, Vps53, Vrk2, Vtn, Vwa5b2, Wac, Wasf2, Wasl, Wbp2,
Wdfy1, Wdr11, Wdr37, Wdr38, Wdr64, Wdr90, Wdtc1, Wfdc8, Wfikkn1, Wipf1, Wiz, Wnt1, Wnt10a, Wnt10b, Wnt11, Wnt3, Wsb2, Wscd1, Xab2, Xkr5, Xkr6, Xpa, Xpnpep1, Xpo1, Xrcc2,
Xrcc3, Yaf2, Ybx2, Yeats4, Yif1a, Ylpm1, Ypel5, Ythdf1, Yy1, Zbtb39, Zbtb48, Zbtb8b, Zc3h12c, Zc3h14, Zc3h8, Zcchc10, Zcchc4, Zcchc9, Zdhhc5, Zfat, Zfp82, Zfpl1, Zfyve19, Zfyve26, Zmynd15,
Znhit2, Znhit3, Zp3, Zpbp2, Sp2

Gene list: ETS1 21867929 ChIP-Seq TH2 Mouse
Study: PMID:21867929
